decreased joint mobility
Mus musculus, Mouse Genome Informatics, Mammalian Phenotype annotations of single-gene genotypes

reduced ability to move joints in a full range of motion and with ease

Identifier: MP:0030863
Synonyms: limited joint mobility; reduced joint mobility
Parent terms: is a abnormal joint mobility

Genes whose perturbation gives this phenotype (5):
- Ank (progressive ankylosis): Ank<ank>/Ank<ank> PMID:10894769; Ank<tm1.1Kng>/Ank<tm1.1Kng> PMID:16869722; Ank<tm1.1Ejr>/Ank<tm1.1Ejr> PMID:19257826
- Enpp1 (ectonucleotide pyrophosphatase/phosphodiesterase 1): Enpp1<m1Amgn>/Enpp1<m1Amgn> PMID:19419305; Enpp1<asj>/Enpp1<asj> PMID:23798568; Enpp1<asj-2J>/Enpp1<asj-2J> PMID:25479107
- Ids (iduronate 2-sulfatase): Ids<tm1Muen>/Y PMID:17876721
- Il6st (interleukin 6 signal transducer): Il6st<tm1Ard>/Il6st<tm1Ard> PMID:11457894
- Lpin1 (lipin 1): Lpin1<20884>/Lpin1<20884> PMID:19793967
